Organism: Homo sapiens
Source: ChEA3 tissue library, innate immunity
Content: genes co-expressed with the factor in samples of this tissue

Co-expressed genes (300):
FKBP8, UBTD1, RABL6, PINK1, ZNF768, LZTS2, PPP1R37, DNAJC5, GAS2L1, KIAA0930, ABHD17A, CLCN7, PWWP2B, ATP6V0C, BBS5, KIAA2013, MGAT4B, MAP7D1, PIP5K1C, UBAC1, PHETA1, USF2, WIPI2, CORO1B, IER5L,
FAM20C, VEGFB, FAM78A, RNPEPL1, CENPB, PLA2G15, YPEL4, GGA1, SPI1, AGAP3, SSBP4, SH3BP5L, ITPK1, SLC16A3, PDXK, PGAP6, SMPD1, TMEM250, PHLDA3, KCNAB2, LIMK1, MAP1S, SLC8B1, EPN1, DOK1,
CDIPT, CTDNEP1, GIPC1, TAOK2, ATP6AP1, ADCK2, KIF1C, BRI3, PKN1, TWF2, PAQR4, ITGB5, FAM89B, RFNG, DEXI, SLC66A1, CC2D1A, SFXN3, CXXC5, PC, NACC1, LDB1, ENG, ABHD8, CNTROB,
CEBPA, PLEKHO2, RGL2, IFT122, ATP6V0A1, PRXL2B, HPCAL1, GNAI2, PHC2, ACP5, SHB, SCAMP4, HOMER3, APOE, P2RY11, PICK1, ZYX, TTYH3, DEF8, EEPD1, LYL1, MAPK3, RXRA, MYO1F, NCKAP5L,
PLOD1, CERK, CTB-50L17.10, CMTM3, FNDC10, PLXND1, NECTIN4, PRKACA, INPPL1, LRFN4, PLD3, SLC27A1, STUB1, AK1, EMC10, MBD3, TESK1, DNASE2, SLC49A3, NIBAN2, RTL8B, PLXNB2, KLHL22, SH3BP1, SAMD1,
MAN1B1, SSBP3, CD276, ZNF205, PPP1R12C, ZNF385A, TPRG1L, PTDSS2, ARHGEF40, SLC7A8, CTBP1, PPM1M, NELFB, SLC4A2, TRIM47, LONP1, CHST13, ZFYVE19, MFSD12, PHF23, HTRA1, PLCB3, POMGNT2, BBLN, SH2B1,
ATOSB, GBA1, CD63, SDF4, PLEK2, TSPAN17, MYO9B, ANXA11, GPX1, SORBS3, P4HTM, STK32C, CLPTM1, RAB1B, RGS12, CD99L2, TEF, BCAP31, MAP3K11, SLC26A11, NAB2, GPR137, IFFO1, FAT2, ANKRD63,
TREM2, FAM151A, CUEDC1, TOLLIP, ABHD12, CLTB, MATK, CD151, GRN, HSD3B7, CAMK1, PIGQ, CTSD, SLC29A3, GNB2, CLTA, SLC37A2, SPINT1, ENKD1, TMEM259, TMEM86A, RHOBTB2, LEMD2, HM13, SPATA12,
CRTC1, PITHD1, ABR, BAX, LASP1, MRAS, STARD3, IL17RC, SGTA, BAD, CTDSP1, TADA3, TMEM129, KREMEN2, ASIC3, PRSS36, ZBTB4, TFEB, LYPLA2, RNF187, PPP6R2, RASAL1, ARAP1, BTBD2, ABCC3,
GIT1, M1AP, VPS26B, SNAI3, ZBTB47, FAM234A, SDC1, ZNF629, AP2S1, APOBR, ARRB2, RCBTB2, ANKRD13D, C5AR1, ZNF865, OS9, TPBGL, ESRRA, AGPAT2, ZNF358, SLC39A7, PRELID3A, FERMT3, GSN, DGKZ,
CLN8, ATG9A, PLEC, C8orf58, MAN2B1, SLC15A3, RETREG2, RPSAP22, TBCD, TRAPPC14, CPTP, DOCK3, TMEM37, FHOD1, TPD52L2, CAPNS1, RENBP, DDAH2, LOXL3, MXD4, PPDPF, NISCH, SPNS1, PXN, CALHM2,
RING1, PNPLA6, VASH1, CCDC92, PRKCSH, EPHB2, NPEPL1, WDR91, ST6GALNAC6, CHCHD10, TNFSF12, SNX33, TXNRD3, SLC66A2, TCIRG1, TBC1D2, AP1B1, WDR81, ARPC1B, EXOC3, MROH1, MAPK13, CD9, VPS18, SCAF1

Transcription factor: ZNF219 (zinc finger protein 219)
